# acetylcholine receptor regulator activity

Organism: Homo sapiens
Source: Harmonizome dataset GO Molecular Function Annotations 2025
Set type: molecular function
Association: gene-molecular function associations from curated gene annotations
Measurement: association by literature curation

Interacting (directly or indirectly) with acetylcholine receptors such that the proportion of receptors in the active form is changed. (Gene Ontology, GO_0030548)

Genes (16):
APP, CDK5, LY6E, LY6G6F, LY6H, LY6S, LYNX1, LYPD1, LYPD6, LYPD6B, PATE4, PSCA, SLURP1, SLURP2, SPDYE11, TMEM35A

Link: http://amigo.geneontology.org/amigo/term/GO:0030548
